Organism: Gallus gallus
Source: Gene Ontology annotations
Aspect: biological process
Evidence codes: IBA biological aspect of ancestor; IEA electronic annotation; ISS sequence or structural similarity

Genes annotated directly (4):
- PDGFD (platelet derived growth factor D): involved in, IBA
- PDGFC (platelet derived growth factor C): involved in, IBA
- PTPRJ (protein tyrosine phosphatase, receptor type J): involved in, ISS
- PLAT (plasminogen activator, tissue type): involved in, IBA

Genes annotated directly: involved in, IEA (6):
FER, ABL1, NR4A3, PDGFRB, NRP1, PDGFRA

Further genes annotated to more specific terms (2):
LOX PTPN1

GO term: platelet-derived growth factor receptor signaling pathway
The series of molecular signals initiated by a ligand binding to a platelet-derived growth factor receptor on the surface of a target cell, and ending with the regulation of a downstream cellular process, e.g. transcription.
Identifier: GO:0048008
Synonyms: PDGF receptor signaling pathway; PDGF receptor signalling pathway; PDGFR signaling pathway
Parent terms: is a cell surface receptor protein tyrosine kinase signaling pathway
Child terms with annotated genes: platelet-derived growth factor receptor-alpha signaling pathway (1); platelet-derived growth factor receptor-beta signaling pathway (4); VEGF-activated platelet-derived growth factor receptor signaling pathway (1)
